GO term: skeletal muscle myofibril
Species: Gallus gallus
Database: Gene Ontology annotations
Description: A myofibril of a skeletal muscle fiber.
Identifier: GO:0098723
Parent terms: is a myofibril
Aspect: cellular component
Evidence codes: IDA direct assay

Genes annotated directly (1):
- VCL (vinculin): located in, IDA (part of skeletal muscle myoblast) PMID:19166831; IDA (part of latissimus dorsi muscle; part of muscle cell) PMID:3924918
